# UGAGCCC

Organism: Gallus gallus
Source: miEAA, miRBase Seed family mature

microRNAs (1):
gga-miR-12220-3p
